Factor: mab-5 (Homeobox protein mab-5)
Organism: Caenorhabditis elegans
Source: GTRD 18.06 (part 2 of 2)
Method: at least one ChIP-seq meta-cluster of the factor in the promoter, -1000 to +100 bp from the transcription start site

Bound genes, continued:
hpr-17 hpr-9 hrg-1 hrpa-1 hrpf-1 hrpf-2 hrpk-1 hrpr-1 hrpu-1 hrpu-2 hsp-1 hsp-110 hsp-12.6 hsp-3 hsp-6 hsp-60 hsp-90 hsr-9 hst-2 hst-6 htz-1 hum-5 hut-1 hxk-2 hxk-3
hyl-2 hyls-1 icd-1 icd-2 icl-1 icp-1 idh-2 idha-1 idhb-1 idhg-1 ifbp-1 ife-2 ife-4 ifet-1 iff-2 ifg-1 ift-43 ift-81 ify-1 igcm-4 igeg-2 iglr-1 ile-2 ilys-4 ima-1
ima-2 ima-3 imb-1 imb-2 imb-3 immp-1 immt-1 imp-2 imp-3 imph-1 impt-1 ins-39 insc-1 intk-1 ints-1 ints-11 ints-2 ints-4 inx-1 inx-13 ipla-2 ipla-6 ipla-7 ipp-5 ippk-1
iscu-1 islo-1 isp-1 ist-1 istr-1 isw-1 isy-1 ivns-1 JC8.17 jhdm-1 jkk-1 jmjd-1.2 jmjd-3.1 jmjd-4 jph-1 jtr-1 jun-1 K01A11.7 K01A11.8 K01A2.10 K01A2.3 K01A6.11 K01A6.12 K01A6.13 K01B6.3
K01B6.8 K01F9.7 K01G5.10 K01G5.11 K02A11.9 K02A4.11 K02A4.3 K02A4.4 K02A4.6 K02A4.9 K02A4.t1 K02A6.3 K02B12.11 K02B12.t1 K02B9.6 K02B9.9 K02C4.2 K02C4.7 K02C4.8 K02D10.4 K02D10.8 K02E2.11 K02F2.11 K02F2.5 K02G10.14
K02G10.9 K02H8.4 K03C7.13 K03H4.3 K03H4.4 K03H4.7 K04C2.10 K04C2.11 K04C2.t1 K04C2.t3 K04D7.10 K04D7.11 K04D7.12 K04D7.9 K04F10.1 K04F10.3 K04F10.7 K04G7.1 K05B2.2 K05C4.2 K05C4.7 K05C4.8 K05F1.6 K06A4.13 K06A4.t1
K06C4.18 K06C4.22 K06H7.2 K07A1.19 K07A1.t1 K07A3.5 K07A9.5 K07A9.6 K07B1.7 K07C10.2 K07C10.3 K07C10.4 K07C10.6 K07C5.11 K07C5.13 K07C5.3 K07D4.2 K07E3.1 K07H8.14 K08B12.6 K08B12.7 K08B12.8 K08B5.4 K08B5.7 K08D12.3
K08E5.10 K08E5.7 K08E7.11 K08E7.t1 K08F11.6 K08F11.7 K08F4.14 K08F4.3 K08F8.10 K08F8.12 K08H10.14 K08H10.15 K09A11.1 K09A11.t1 K09A9.6 K09E9.11 K09E9.4 K09E9.9 K09F5.12 K09F5.4 K09G1.1 K10B2.4 K10B3.5 K10B4.8 K10B4.9
K10C3.10 K10C3.13 K10C3.5 K10C3.9 K10C8.4 K10D2.5 K10D6.21 K10G6.10 K10H10.11 K11C4.6 K11D12.13 K11D2.4 K11D9.3 K11D9.7 K11G12.6 K11H12.12 K11H12.13 K11H12.8 K11H3.10 K11H3.11 K11H3.13 K11H3.3 K11H3.9 K11H3.t2 K12G11.11
K12G11.12 K12H4.5 kbp-3 kbp-4 kbp-5 kcc-2 kdin-1 kel-3 kgb-1 kin-1 kin-10 kin-2 kin-20 kin-29 kin-32 kin-4 klc-1 kle-2 klf-3 klp-11 klp-13 klp-15 klp-18 klp-7 knl-1
knl-2 knl-3 krr-1 kvs-3 lact-1 lact-9 lap-2 larp-1 larp-5 lbp-4 lbp-9 ldh-1 ldp-1 lea-1 lec-1 lec-4 lec-5 lect-2 lelo-4 lem-2 lem-4 lep-5 let-418 let-607 let-630
let-7 let-70 let-721 let-858 lev-8 lev-9 lex-1 lgc-31 lgc-45 lgg-1 lgg-2 lgl-1 lhgd-1 lhpp-1 lias-1 lido-7 lig-4 lim-9 lin-10 lin-13 lin-14 lin-15B lin-17 lin-18 lin-23
lin-25 lin-28 lin-29 lin-35 lin-36 lin-38 lin-39 lin-40 lin-46 lin-49 lin-5 lin-53 lin-54 lin-59 lin-61 lin-66 lin-7 lin-8 lin-9 linc-100 linc-103 linc-105 linc-107 linc-108 linc-11
linc-112 linc-118 linc-126 linc-133 linc-139 linc-143 linc-144 linc-153 linc-164 linc-2 linc-22 linc-27 linc-33 linc-43 linc-44 linc-5 linc-50 linc-54 linc-58 linc-60 linc-73 linc-78 linc-81 linc-82 linc-84
linc-91 linc-92 lipt-1 lir-3 lis-1 lit-1 LLC1.120 lmd-2 lmd-3 lmp-1 lmtr-3 lnp-1 lntl-1 lpd-2 lpd-3 lpd-6 lpd-7 lpd-9 lpr-2 lpr-4 lrk-1 lron-10 lron-3 lrpr-1 lsm-1
lsm-5 lsm-7 lst-1 lst-5 lst-6 lsy-13 lsy-2 ltd-1 M01E11.9 M01E5.t1 M01F1.4 M01H9.3 M01H9.4 M01H9.6 M01H9.8 M01H9.9 M02B1.3 M02B7.2 M02D8.3 M02F4.12 M02F4.t1 M02F4.t2 M03B6.5 M03C11.3 M03D4.78
M03F4.10 M04B2.11 M04B2.12 M04C9.1 M04F3.4 M106.6 M110.3 M117.11 M117.12 M163.12 M163.13 M163.15 M163.16 M163.17 M163.19 M18.11 M18.12 M28.13 M57.3 M57.t1 M60.4 M60.6 M7.15 M70.5 M79.11
M79.13 M79.14 M79.2 M79.5 M88.10 maa-1 mab-20 mab-5 maco-1 madd-3 madf-10 madf-11 madf-2 madf-9 maea-1 mafr-1 mai-1 mak-2 malt-1 manf-1 mans-2 mans-3 maph-1.1 marb-1 marc-4
mars-1 mask-1 mat-1 math-33 mau-2 max-1 mbk-1 mboa-3 mboa-7 mccc-1 mcd-1 mcm-10 mcm-3AP mcm-4 mcp-1 mcrs-1 mctp-1 mcu-1 mdf-1 mdf-2 mdh-1 mdh-2 mdl-1 mdt-1.2 mdt-18
mdt-19 mdt-22 mdt-26 mdt-6 mdt-9 mef-2 meic-1 mekk-3 mel-28 mel-46 melo-1 memb-1 mep-1 mes-2 mes-6 met-1 metl-1 metl-2 metl-6 mett-10 mev-1 mex-1 mex-5 mfsd-13.1 mfsd-6
mgrn-1 mib-1 mics-1 micu-1 micu-3 mif-3 mif-4 mig-1 mig-13 mig-17 mig-22 mig-38 mig-39 mig-5 mir-1831 mir-2214 mir-2218.1 mir-229 mir-241 mir-253 mir-353 mir-354 mir-47 mir-4929 mir-4936
mir-52 mir-53 mir-54 mir-55 mir-5549 mir-5595 mir-56 mir-57 mir-64 mir-65 mir-71 mir-79 mir-80 mir-8186.2 mir-8192 mir-8196.1 mir-8201 mir-8209 mir-90 mis-12 misc-1 mix-1 miz-1 mlcd-1 mlk-1
mltn-4 mma-1 mmab-1 mmad-1 mnk-1 mob-3 moc-6 mog-3 mog-4 mogs-1 mom-1 mpdu-1 mppb-1 mps-3 mpz-5 mrck-1 mrg-1 mrpl-1 mrpl-12 mrpl-15 mrpl-17 mrpl-23 mrpl-28 mrpl-35 mrpl-36
mrpl-37 mrpl-40 mrpl-45 mrpl-47 mrpl-49 mrpl-55 mrpl-58 mrpr-1 mrps-10 mrps-16 mrps-17 mrps-18C mrps-21 mrps-24 mrps-28 mrps-34 mrps-35 mrps-7 mrt-2 msa-1 mtch-1 mtcu-2 mtg-1 mtm-3 mtm-5
mtm-6 mtm-9 mtre-1 mtrf-1L mtrr-1 mtss-1 mtx-1 mup-2 mut-15 mut-16 mvb-12 myrf-1 myrf-2 mzt-1 nac-1 nac-3 nadk-2 nap-1 nape-1 nasp-2 natc-1 nath-10 nbet-1 ncbp-1 ncs-2
ncs-3 ncs-5 ndab-2 ndc-80 ndk-1 ndrr-2 ndua-13 ndua-2 ndua-7 ndua-8 ndub-3 ndub-8 nduc-2 nduf-11 nduf-2.2 nduf-9 nduv-3 ndx-6 nep-21 nep-25 nep-26 nfi-1 nfki-1 nfx-1 nfya-1
nfyc-1 ngat-1 nhl-2 nhl-3 nhr-105 nhr-119 nhr-120 nhr-135 nhr-142 nhr-152 nhr-19 nhr-21 nhr-228 nhr-25 nhr-256 nhr-32 nhr-35 nhr-40 nhr-47 nhr-48 nhr-49 nhr-68 nhr-87 nhr-94 nhx-1
nhx-3 nhx-5 nhx-9 nipi-3 nit-1 nkb-3 nlf-1 nlp-8 nmad-1 nmat-2 nmt-1 nmtn-1 nnt-1 noca-1 noca-2 nog-1 nol-10 nol-56 nol-58 nola-3 nos-3 nosr-1 npax-4 npp-10 npp-12
npp-13 npp-14 npp-18 npp-19 npp-20 npp-22 npp-23 npp-25 npp-3 npp-6 npp-7 npp-8 npp-9 npr-23 nprt-1 nra-2 nrd-1 nrde-2 nrsn-1 nsf-1 nspc-17 nspe-2 nspe-8 nssp-19 nssp-20
nsun-1 nsun-5 ntl-11 ntl-2.1 nuaf-6 nuaf-7 nucb-1 nucl-1 nuo-1 nuo-2 nuo-3 nurf-1 nxf-1 nxt-1 oat-1 oaz-1 oga-1 ogt-1 oig-1 orc-1 orc-3 orc-5 osgn-1 ost-1 ostf-4
otub-2 paa-1 pab-1 pab-2 pabp-2 pafo-1 pals-22 pals-27 pan-1 paqr-1 paqr-2 par-1 par-2 par-5 parn-1 pas-1 pas-4 pash-1 pat-10 pat-12 pat-6 patr-1 pbrm-1 pbs-1 pbs-2
pbs-3 pbs-7 pcaf-1 pcca-1 pcf-11 pck-1 pcm-1 pcmd-1 pcn-1 pcrg-1 pcyt-2.2 pde-12 pde-2 pde-4 pde-6 pdhk-2 pdi-2 pdi-3 pdi-6 pdtf-1 penr-1 perm-3 pes-5 pes-9 pfd-1
pfd-3 pfd-5 pfd-6 pfkb-1.2 pfs-2 pghm-1 pgph-3 phaf-1 phb-1 phb-2 phdh-1 phf-34 phip-1 phm-2 pho-11 picd-1 pie-1 pifk-1A pifk-1B pig-1 pigb-1 pigm-1 piit-1 pin-2 pinn-1
pir-1 pir-2 pisy-1 pitr-1 pix-1 pkc-1 pkc-3 pkg-2 pkhm-2 pkn-1 plag-15 pld-1 plk-1 plk-2 plp-1 plp-2 plpp-1.2 plpp-1.3 plrg-1 pmlr-1 pmp-2 pms-2 pmt-1 pnn-1 pnp-1
pnpt-1 pola-1 pole-1 pole-4 polh-1 popl-1 ppcd-1 ppgn-1 pph-4.1 pph-5 ppk-3 ppm-1.A ppm-1.G ppm-1.H ppm-2 pptr-1 pptr-2 pqbp-1.1 pqbp-1.2 pqn-18 pqn-21 pqn-27 pqn-41 pqn-51 pqn-59
pqn-62 pqn-68 pqn-70 pqn-71 pqn-72 pqn-80 pqn-87 praf-3 prcc-1 prel-3 pri-2 prk-2 prmt-1 pro-1 pro-3 prp-18 prp-19 prp-31 prp-40 prp-8 prx-1 prx-19 pry-1 psf-1 psf-2
ptr-15 ptr-24 ptr-4 ptr-6 ptrn-1 puf-9 pus-1 pxd-1 pxf-1 pxl-1 pxmp-4 pxn-1 pyk-2 pyp-1 pyr-1 pzls-1 R01B10.7 R01E6.19 R01H5.2 R01H5.t1 R03A10.14 R03A10.5 R03D7.12 R03D7.14 R03D7.9
R03E9.7 R03G5.6 R03G8.4 R03H10.1 R04A9.t1 R04D3.t2 R04D3.t3 R04E5.8 R04E5.9 R04F11.11 R04F11.14 R04F11.16 R04F11.19 R04F11.2 R04F11.23 R04F11.5 R04F11.7 R04F11.8 R05D7.2 R05D7.3 R05F9.14 R05G6.5 R05H11.2 R05H11.4 R05H5.3
R06C1.10 R06C1.4 R06C1.8 R06F6.12 R07B1.16 R07B1.23 R07E4.3 R07E4.5 R07E4.7 R07E5.16 R07E5.17 R07E5.7 R07G3.14 R07H5.12 R07H5.13 R08C7.11 R08C7.16 R08D7.4 R08D7.8 R08E3.3 R09A8.6 R106.8 R107.5 R10D12.13 R10D12.8
R10E11.10 R10E12.5 R10E12.8 R10E4.1 R10E4.11 R11.t1 R11.t2 R11.t3 R119.5 R11B5.6 R11F4.1 R11H6.2 R11H6.5 R12A1.5 R12C12.13 R12C12.6 R12C12.8 R12E2.13 R12E2.18 R13A5.16 R13A5.7 R13D11.4 R13G10.5 R13H4.13 R13H8.4
R144.16 R148.3 R151.1 R151.11 R151.12 R151.14 R151.18 R160.11 R166.10 R166.2 R173.7 R186.12 R186.3 R186.8 R193.4 R193.5 R53.11 R53.4 R53.9 R74.11 R90.8 rab-1 rab-11.1 rab-14 rab-18
rab-3 rab-5 rab-6.2 rab-7 rabr-1 rabs-5 rad-23 rad-51 rad-54.L rae-1 ragc-1 ran-1 ran-4 ran-5 rap-1 rars-1 rbc-1 rbc-2 rbd-1 rbf-1 rbg-1 rbg-3 rbm-12 rbm-25 rbm-26
rbm-3.1 rbm-3.2 rbm-39 rbm-5 rbm-7 rbr-2 rbx-2 rcat-1 rcor-1 rde-10 rde-2 rde-3 rde-4 rde-8 rec-8 reps-1 rfc-4 rfgp-1 rfl-1 rfp-1 rft-2 rga-1 rga-4 rga-8 rgef-1
rgr-1 rgs-1 rgs-4 rgs-6 rha-1 rha-2 rheb-1 rhy-1 rib-2 ric-19 ric-3 ric-7 rif-1.1 rig-6 ril-1 riok-1 rme-4 rnf-1 rnf-121 rnh-2 rnp-6 rnst-2 rocf-1 rog-1 rom-4
romo-1 rpa-2 rpac-19 rpb-11 rpb-3 rpb-4 rpb-7 rpb-8 rpl-10a rpl-10L rpl-11.2 rpl-12 rpl-13 rpl-14 rpl-15 rpl-17 rpl-18 rpl-18A rpl-19 rpl-21 rpl-22 rpl-23 rpl-23A.2 rpl-24 rpl-26
rpl-27A rpl-28 rpl-29 rpl-3 rpl-30 rpl-31 rpl-32 rpl-34 rpl-35 rpl-35A rpl-36 rpl-36A rpl-37A rpl-38 rpl-39 rpl-4 rpl-41.2 rpl-5 rpl-6 rpl-7 rpl-7A rpl-8 rpl-9 rplp-0 rpn-11
rpn-12 rpn-3 rpn-5 rpn-6.2 rpn-7 rpn-9 rpoa-1 rpoa-12 rpr-1 rps-10 rps-11 rps-12 rps-13 rps-14 rps-15 rps-15A rps-17 rps-18 rps-19 rps-20 rps-21 rps-23 rps-24 rps-25 rps-26
rps-27 rps-27A rps-28 rps-29 rps-3 rps-3A rps-4 rps-5 rps-6 rps-7 rps-8 rps-9 rpsa-1 rpt-1 rpt-2 rpt-4 rpt-6 rpy-1 rrsr-1 rsa-1 rsd-3 rskn-1 rsl-24D1 rsp-1 rsp-2
rsp-3 rsp-5 rsp-6 rsp-7 rsp-8 rsr-1 rsr-2 rsu-1 rte-1 rte-4 rtfo-1 rund-1 ruvb-2 sac-2 saeg-1 sam-4 san-1 sap-140 sar-1 sas-4 sas-5 sas-6 sax-2 sax-7 scc-1
scc-2 scd-1 sco-1 scpl-1 scpl-3 scpr-1 scyl-1 sdc-1 sdc-2 sdha-1 sds-22 sec-15 sec-16A.2 sec-22 sec-24.1 sec-3 sec-5 sec-61.A sec-61.B sec-61.G sec-62 sec-8 seip-1 sel-10 selt-1.1
serp-1.1 set-16 set-2 set-21 set-25 set-26 set-4 sft-4 sftb-1 sftd-3 sfxn-1.2 sgn-1 sgt-1 shc-1 shk-1 shw-1 sid-5 simr-1 sip-1 sir-2.2 ska-1 ska-3 skr-1 slc-17.2 slc-17.9
slc-25A29 slc-25A42 slc-36.4 slc-46A slc-5A12 slcr-46.3 sld-2 slmp-1 slr-2 slrp-1 sls-2.1 sls-2.2 sls-2.4 sls-2.7 sls-2.8 sls-2.9 sluh-7 sly-1 sma-1 sma-2 sma-5 sma-9 smap-1 smc-3 smc-4
smc-5 smc-6 smg-1 smg-8 smgl-2 smim-14 smo-1 smp-2 smr-1 smrd-1 sms-1 sms-2 smu-1 smu-2 smy-2 smy-4 sna-2 sna-3 snap-1 snb-1 snf-11 snf-6 snfc-5 sng-1 snpc-1.1
snpc-3.4 snpc-4 snpn-1 snr-1 snr-2 snr-3 snr-4 snr-6 snrp-3 snrp-40.1 snt-2 snt-3 snt-4 snt-5 snu-13 snu-23 snx-1 snx-13 snx-27 snx-3 soc-2 sod-3 sop-2 sop-3 sor-3
spas-1 spat-1 spat-2 spat-3 spc-1 spch-2 spcs-2 spcs-3 spd-1 spd-2 spd-5 spdl-1 spds-1 spe-17 spe-39 spe-48 spg-7 spgt-1 spi-1 spi-4 spig-18 spin-4 spk-1 spn-4 spo-11
spot-1 spr-1 spr-2 spt-16 sptl-3 sqd-1 sqv-3 srbc-3 srbc-67 srd-4 sre-23 srgp-1 srh-16 srh-17 srh-2 srh-269 srh-76 srh-89 sri-5 srpa-68 srpa-72 srpr-1.1 srpr-2.1 srpr-2.2 srr-10
srsx-38 srv-7 srw-145 srz-42 srz-81 ssb-1 ssu-2 ssup-72 sta-1 stau-1 sti-1 stip-1 sto-4 str-176 strl-1 strm-1 strt-7 stt-3 suca-1 sucl-1 suco-1 sue-1 suox-1 sup-1 sup-17
sup-28 sup-35 sup-39 sup-5 sup-6 sup-7 supr-1 swp-1 sws-1 swsn-1 swsn-3 swsn-4 swsn-6 swsn-7 swt-1 swt-3 swt-6 syd-2 syd-9 syf-2 sym-3 sym-4 symk-1 syp-3 sys-1
syx-16 syx-5 szy-2 szy-20 T01B4.7 T01B4.t1 T01B6.8 T01C1.11 T01C1.7 T01C8.2 T01C8.9 T01G1.2 T01G1.6 T01G1.7 T01H3.3 T01H3.8 T02C12.6 T02E1.2 T02E1.9 T03A1.5 T03D8.6 T03E6.t1 T03F7.10 T03F7.11 T03F7.14
T03F7.15 T03F7.8 T03G6.t1 T04C10.7 T04C10.8 T04C10.9 T04C12.18 T04C12.21 T04C12.22 T04C12.24 T04C9.1 T04C9.11 T04C9.12 T04C9.13 T04C9.2 T04C9.8 T04D3.10 T04D3.5 T04D3.t1 T04D3.t2 T04D3.t3 T04D3.t4 T04F8.13 T04F8.2 T04F8.3
T05A12.3 T05A12.4 T05A12.7 T05A6.14 T05A6.15 T05A6.17 T05A6.18 T05A6.8 T06C12.16 T06D8.11 T06D8.17 T06D8.9 T06E8.4 T06E8.6 T06F4.15 T06F4.5 T06G6.13 T06G6.15 T06H11.17 T06H11.18 T06H11.20 T06H11.6 T06H11.t1 T06H11.t2 T07A9.12
T07A9.15 T07D3.12 T07D4.5 T07E3.4 T07F10.10 T07F10.3 T07H6.t2 T08A9.16 T08B2.13 T08B2.t1 T08G11.8 T08G11.9 T09A5.15 T09A5.16 T09A5.17 T09A5.18 T09A5.20 T09B4.13 T09B4.t1 T09B4.t2 T09F3.4 T10B10.11 T10B10.12 T10B10.4 T10B10.t1
T10B10.t2 T10B5.13 T10B5.3 T10B5.4 T10B9.11 T10B9.12 T10D4.6 T10E9.2 T10E9.8 T10G3.1 T10H9.10 T11F1.10 T11G6.2 T11G6.4 T11G6.5 T12A7.2 T12B3.9 T12D8.11 T13C5.6 T13F2.6 T13H10.14 T13H10.17 T13H2.9 T14B1.1 T14B4.14
T14B4.15 T14B4.17 T14B4.3 T14B4.5 T14B4.t1 T14F9.13 T14F9.t1 T14G11.1 T14G8.3 T15B12.t1 T15B7.15 T18H9.9 T19A5.13 T19A5.8 T19A6.1 T19B4.8 T19B4.9 T19C11.1 T19C3.11 T19C4.18 T19C4.22 T19D2.5 T19D2.7 T19E7.22 T19E7.23
T19E7.25 T19E7.29 T19F4.7 T19H5.4 T20B3.1 T20B3.14 T20D4.13 T20F7.1 T21B10.9 T21B4.18 T21B4.t1 T21C12.11 T21G5.8 T21H8.8 T22A3.11 T22A3.t1 T22B11.6 T22B7.3 T22B7.8 T22C1.11 T22C1.17 T22E5.10 T23B12.5 T23C6.4 T23E1.7
T23F1.8 T23F1.9 T23F1.t1 T23F1.t2 T23F11.10 T23F11.9 T23F6.3 T23G11.11 T23G11.12 T23G4.127 T23G4.2 T23H2.3 T24A11.9 T24B8.12 T24B8.17 T24B8.21 T24B8.22 T24B8.23 T24B8.3 T24B8.7 T24D3.2 T24H10.1 T24H10.11 T24H7.6 T25C12.10
T25C12.7 T25C12.8 T25C12.9 T25D3.5 T25D3.8 T25E4.3 T25E4.t1 T25F10.3 T25F10.9 T26A8.4 T26A8.6 T26C11.10 T26C11.9 T26C11.t1 T26E3.13 T26E3.16 T26E3.4 T26G10.1 T27A1.1 T27A3.12 T27A3.9 T27A8.8 T27D1.4 T27E4.1 T27E4.12
T27E4.22 T27E9.2 T27F2.5 T28B11.1 T28B11.10 T28B11.12 T28B11.13 T28B11.14 T28B11.17 T28B11.18 T28B11.20 T28B11.3 T28B11.6 T28B4.11 T28B4.t1 T28B8.1 T28B8.11 T28C12.12 T28C12.8 T28C6.8 T28D6.10 T28D6.13 T28D6.15 T28D6.4 T28D9.1
T28D9.11 T28D9.13 T28D9.15 T28F2.1 T28F2.t1 T28F4.1 T28F4.4 T28F4.7 taap-1 taf-10 taf-11.3 taf-12 taf-3 taf-4 taf-5 taf-6.2 taf-7.1 taf-8 tag-123 tag-124 tag-275 tag-278 tag-280 tag-281 tag-294
tag-30 tag-325 tag-340 tag-342 tag-353 tag-52 tag-65 tag-72 tag-77 tank-1 tap-1 tasp-1 tba-2 tbb-1 tbb-2 tbc-1 tbc-11 tbc-14 tbc-6 tbcd-1 tbg-1 tcab-1 tcer-1 tcl-2 tctn-1
tdo-2 tdp-1 teg-1 tent-5 tftc-1 tgs-1 thoc-3 thoc-5 thoc-7 thum-1 tiar-1 tiar-2 tif-1A tig-2 tim-1 timm-17B.1 timm-23 tin-9.1 tin-9.2 tipn-1 tlk-1 tlp-1 tmbi-4 tmd-2 tmed-1
tmed-10 tmem-107 tns-1 tnt-3 toca-1 tom-1 tomm-20 top-2 tos-1 tost-1 tpan-1 tps-1 tra-4 tram-1 trap-1 trap-2 trap-3 trap-4 tre-1 tres-1 trm-1 trm-2A trpp-10 trpp-9 trr-1
try-3 try-4 try-5 tsn-1 tsp-12 tsp-21 tsp-7 tspo-1 tsr-2 ttb-1 ttbk-7 ttc-4 ttc-7 ttll-4 ttr-35 ttr-36 tts-2 tub-2 tufm-2 twf-2 twk-17 twk-25 twk-29 twk-43 twk-5
txbp-3 txdc-12.1 txdc-9 txt-14 txt-5 tyr-3 uba-2 uba-5 ubc-12 ubc-25 ubc-3 ubc-7 ubc-9 ubl-5 ubq-1 ubq-2 ubql-1 ubr-4 ubr-5 ubxn-1 ubxn-2 ubxn-3 ubxn-6 ucp-4 ucr-1
ucr-2.1 ucr-2.2 uev-1 ufbp-1 ufd-2 ufd-3 uggt-1 ugt-18 ugt-49 ugt-50 ugt-63 ugtp-1 ulp-4 umps-1 unc-108 unc-11 unc-112 unc-115 unc-116 unc-14 unc-16 unc-18 unc-23 unc-24 unc-25
unc-26 unc-29 unc-3 unc-33 unc-36 unc-37 unc-40 unc-46 unc-47 unc-49 unc-50 unc-58 unc-59 unc-62 unc-69 unc-7 unc-73 unc-76 unc-80 unc-82 unc-83 unc-85 unc-89 unc-94 uncp-18
unk-1 uri-1 urm-1 usip-1 usp-14 usp-3 usp-39 usp-4 usp-46 usp28 utp-20 utx-1 vab-10 vang-1 vars-1 VB0365.1 VB0395L.1 vbh-1 vdac-1 VF15C11L.1 VF15C11L.2 VF23B12L.1 vha-1 vha-12 vha-13
vha-15 vha-19 vha-8 vha-9 vhp-1 vig-1 vnut-1 vpr-1 vps-2 vps-24 vps-25 vps-32.1 vps-37 vps-4 vps-50 vps-51 vps-52 vps-60 vps-72 vtip-1 VW02B12L.2 VW02B12L.t1 W01A11.7 W01C9.6 W01D2.3
W01D2.7 W01D2.8 W01D2.9 W01G7.4 W01H2.11 W02B3.3 W02B8.11 W02B8.12 W02B8.13 W02C12.4 W02D9.2 W02F12.11 W02F12.8 W02H3.t1 W02H5.11 W02H5.17 W02H5.2 W03A5.2 W03C9.11 W03C9.5 W03C9.9 W03C9.t1 W03F8.4 W03F9.1 W03G11.11
W03G11.14 W03G11.8 W03G11.t1 W03H9.2 W04A8.6 W04B5.3 W04B5.5 W04C9.2 W04C9.4 W04C9.6 W04D2.10 W04D2.11 W04D2.12 W04D2.14 W04D2.4 W04D2.7 W05B2.8 W05B5.1 W05F2.4 W05H12.1 W05H7.1 W05H9.4 W06A7.12 W06A7.8 W06B11.7
W06B11.8 W06D4.3 W06H8.12 W06H8.17 W06H8.5 W06H8.6 W07E6.5 W07G1.12 W07G1.15 W07G1.18 W07G1.20 W07G1.21 W07G4.11 W08E12.7 W08E3.4 W08G11.6 W09B12.2 W09B6.4 W09C5.1 W09D6.t1 W09D6.t2 W09G12.10 W09G12.9 W09G3.8 W10C8.13
W10C8.9 wac-1.1 wapl-1 WBGene00007663 WBGene00010429 WBGene00013099 WBGene00016041 WBGene00017862 WBGene00017915 WBGene00017953 WBGene00017966 WBGene00018570 WBGene00019083 WBGene00021126 WBGene00021803 WBGene00195249 wbp-4 wdfy-3 wdr-23 wdr-46 wee-1.3 wht-3 wip-1 wrb-1 wrm-1
wrt-3 wshc-2 wshc-4 wve-1 wwp-1 xbp-1 xbx-6 xnd-1 xol-1 xpo-3 xrep-4 Y102A11A.14 Y102A11A.16 Y102E9.t1 Y105C5A.1268 Y105C5A.1272 Y105C5B.19 Y105E8A.13 Y105E8A.20 Y105E8A.38 Y105E8A.40 Y105E8A.46 Y105E8B.14 Y105E8B.15 Y105E8B.7
Y106G6D.5 Y106G6E.7 Y106G6H.16 Y106G6H.6 Y110A7A.24 Y111B2A.12 Y111B2A.25 Y111B2A.34 Y116A8C.9 Y119C1A.1 Y119D3B.12 Y119D3B.27 Y15E3A.13 Y15E3A.5 Y15E3A.7 Y15E3A.8 Y16B4A.3 Y17D7C.3 Y17G7A.4 Y17G7B.18 Y17G7B.25 Y17G9B.5 Y18D10A.3 Y18D10A.4 Y18H1A.16
Y18H1A.9 Y22D7AL.10 Y22F5A.11 Y23H5B.10 Y23H5B.7 Y24D9A.10 Y24D9A.6 Y24D9A.7 Y24D9A.9 Y24F12A.1 Y25C1A.8 Y2H9A.4 Y32B12B.2 Y32F6A.5 Y32H12A.8 Y34B4A.10 Y34B4A.14 Y34B4A.15 Y34B4A.7 Y34D9A.3 Y37A1B.330 Y37A1B.332 Y37A1B.333 Y37A1B.334 Y37A1B.335
Y37A1B.336 Y37A1B.337 Y37A1B.t1 Y37B11A.3 Y37E11AL.3 Y37E11AM.2 Y37E11B.1 Y37E11B.2 Y37E11C.3 Y37E3.20 Y37E3.21 Y37E3.22 Y37E3.27 Y37E3.29 Y38A10A.10 Y38A10A.8 Y38E10A.22 Y38E10A.24 Y38E10A.30 Y38E10A.31 Y38E10A.33 Y38E10A.t1 Y38F2AR.14 Y38F2AR.16 Y39A1A.10
Y39A1A.21 Y39A1A.22 Y39A1A.27 Y39A1A.28 Y39B6A.13 Y39B6A.3 Y39B6A.37 Y39B6A.43 Y39B6A.74 Y39B6A.t1 Y39B6A.t2 Y39B6A.t9 Y39E4B.6 Y39G10AR.11 Y39G10AR.24 Y39G10AR.26 Y39G10AR.9 Y39G8B.2 Y40C5A.23 Y41C4A.11 Y41C4A.23 Y41C4A.24 Y41C4A.9 Y41D4A.4 Y41D4A.6
Y41D4B.4 Y41E3.1 Y41E3.459 Y41E3.7 Y43B11AR.7 Y43E12A.6 Y43F8B.2 Y43F8C.22 Y43F8C.3 Y43F8C.7 Y43F8C.t6 Y44A6C.3 Y44E3A.1 Y45F10D.7 Y45G12B.2 Y46E12BL.2 Y46E12BL.9 Y46G5A.18 Y46G5A.40 Y47D3A.1 Y47D3A.14 Y47D3B.14 Y47G6A.14 Y47G6A.3 Y47H9C.14
Y47H9C.8 Y48A6B.3 Y48A6C.4 Y48B6A.18 Y48B6A.21 Y48B6A.23 Y48C3A.20 Y48C3A.25 Y48G8AL.17 Y48G8AL.18 Y48G8AL.19 Y49E10.16 Y49E10.34 Y49E10.36 Y49F6B.2 Y49F6B.8 Y49G5B.3 Y4C6B.3 Y4C6B.t2 Y50D4A.4 Y50D4C.10 Y50D4C.9 Y50D7A.13 Y51A2D.18 Y51A2D.28
Y51H4A.939 Y51H4A.t4 Y51H7BR.9 Y51H7BR.t1 Y51H7C.7 Y52B11A.19 Y52B11A.3 Y53C10A.6 Y53C12A.3 Y53C12B.1 Y53F4B.11 Y53F4B.45 Y53F4B.47 Y53F4B.48 Y53F4B.54 Y53F4B.9 Y53G8AM.8 Y54E10A.10 Y54E10A.26 Y54E10A.27 Y54E10A.29 Y54E10BR.2 Y54E2A.9 Y54F10AL.1 Y54F10AM.12
Y54F10BM.9 Y54G11A.17 Y54G11A.2 Y54G2A.26 Y54G2A.40 Y54G2A.58 Y54G2A.62 Y54G2A.64 Y54G2A.67 Y54G2A.69 Y54G9A.13 Y55B1AR.2 Y55D9A.2 Y55F3AR.2 Y55F3BR.15 Y55F3BR.19 Y56A3A.22 Y56A3A.33 Y57A10A.37 Y57A10A.38 Y57A10A.39 Y57A10A.41 Y57E12AL.1 Y57E12AL.6 Y57E12B.8
Y57G11C.1136 Y57G11C.22 Y57G11C.3 Y57G11C.36 Y58A7A.4 Y58A7A.5 Y59A8B.12 Y59A8B.24 Y59A8B.37 Y59C2A.3 Y59E1B.5 Y59E1B.t2 Y59E9AL.36 Y5F2A.3 Y60A3A.23 Y60A3A.34 Y60A3A.35 Y60A9A.4 Y60A9A.6 Y61A9LA.10 Y62E10A.20 Y62F5A.12 Y62H9A.15 Y65B4A.8 Y65B4BL.11
Y65B4BR.10 Y67D2.2 Y67D8C.16 Y67H2A.2 Y69A2AR.18 Y69A2AR.32 Y69A2AR.37 Y69A2AR.39 Y69E1A.15 Y69E1A.9 Y71A12B.30 Y71A12B.31 Y71D11A.7 Y71F9AL.19 Y71F9AL.21 Y71F9AL.9 Y71F9AM.7 Y71F9AR.2 Y71F9AR.7 Y71F9AR.9 Y71F9B.20 Y71F9B.21 Y71F9B.6 Y71F9B.9 Y71G12A.4
Y71G12B.13 Y71G12B.30 Y71G12B.35 Y71G12B.37 Y71G12B.44 Y71H2AM.11 Y71H2AM.20 Y71H2AM.3 Y71H2B.8 Y71H9A.9 Y73B3A.23 Y73B6A.15 Y73B6BL.29 Y73C8B.2 Y73C8B.3 Y73C8B.9 Y73E7A.1 Y73F8A.5 Y74C9A.6 Y75B12B.11 Y75B12B.12 Y75B12B.16 Y75B7AL.9 Y75B8A.18 Y75B8A.19
Y75B8A.23 Y75B8A.31 Y76A2B.10 Y76B12C.3 Y76B12C.4 Y76B12C.6 Y77E11A.18 Y77E11A.7 Y7A9D.62 Y7A9D.63 Y7A9D.65 Y7A9D.t2 Y82E9BR.27 Y82E9BR.3 Y82E9BR.30 Y82E9BR.t1 Y87G2A.1 Y87G2A.18 Y92H12A.8 Y92H12A.t1 Y92H12BM.1 Y94H6A.3 Y94H6A.5 Y95B8A.6 Y97E10AR.1
Y97E10AR.3 Y97E10C.1 yap-1 yju-2 ZC123.9 ZC13.1 ZC155.2 ZC190.12 ZC21.10 ZC247.2 ZC247.6 ZC328.5 ZC334.12 ZC334.17 ZC404.17 ZC412.3 ZC412.t2 ZC443.3 ZC443.8 ZC449.t1 ZC455.14 ZC455.t1 ZC477.3 ZC504.13 ZC504.9
ZC506.1 ZC64.5 ZC8.6 zen-4 zfp-1 zfp-3 zfr-1 zif-1 zig-1 zip-1 zip-2 zip-4 zipt-1 zipt-11 zipt-9 ZK1010.10 ZK1067.t1 ZK1127.5 ZK1248.21 ZK1290.22 ZK1290.5 ZK1320.11 ZK1321.4 ZK1321.5 ZK154.5
ZK180.18 ZK185.3 ZK20.10 ZK20.8 ZK20.9 ZK265.10 ZK265.11 ZK287.12 ZK287.7 ZK377.5 ZK381.40 ZK381.45 ZK381.54 ZK381.59 ZK39.9 ZK418.5 ZK470.11 ZK470.2 ZK470.9 ZK484.10 ZK484.11 ZK484.6 ZK484.9 ZK563.8 ZK563.t1
ZK593.13 ZK593.14 ZK596.2 ZK6.8 ZK617.11 ZK617.18 ZK617.8 ZK622.1 ZK622.6 ZK622.8 ZK632.4 ZK632.9 ZK637.12 ZK643.2 ZK643.5 ZK643.9 ZK652.15 ZK686.2 ZK688.10 ZK688.5 ZK697.16 ZK757.8 ZK783.8 ZK783.t1 ZK792.10
ZK795.2 ZK795.3 ZK822.9 ZK822.t1 ZK829.13 ZK829.7 ZK836.7 ZK856.11 ZK856.16 ZK856.7 ZK858.6 ZK867.11 ZK867.12 ZK867.14 ZK867.16 ZK867.9 ZK899.10 ZK899.9 ZK899.t1 ZK970.10 ZK970.11 ZK973.1 ZK973.11 ZK973.15 ZK973.24
ZK994.11 ZK994.7 ZK994.9 ZK994.t1 ZK994.t2 ZK994.t3 zmp-3 znf-207 znf-598 znf-782 zoo-1 ztf-14 ztf-17 ztf-3 ztf-7 ztf-9 zwl-1 zyg-1 zyg-8 zyx-1
